Factor: MYOCD (myocardin)
Species: Homo sapiens
Database: GTRD 20.06
Method: at least one ChIP-seq meta-cluster of the factor in the promoter, -1000 to +100 bp from the transcription start site

Bound genes (1722):
AAK1, ABCA2, ABCD1P2, ABCG1, ABL1, AC004839.2, AC005757.1, AC008555.3, AC008608.2, AC008738.1, AC009309.1, AC012531.1, AC012574.1, AC015853.2, AC017104.1, AC018552.2, AC021134.1, AC023509.3, AC023790.2, AC024651.2, AC025287.2, AC026124.2, AC026770.1, AC053503.5, AC073046.1,
AC073263.2, AC079949.1, AC079949.2, AC080013.5, AC084809.1, AC093459.1, AC098828.2, AC104129.1, AC104564.4, AC108865.1, AC117394.2, AC118758.3, AC131157.1, AC132872.1, AC132938.1, AC135178.4, AC138811.1, AC139887.3, AC211476.2, AC233280.1, ACACB, ACAP1, ACAP2, ACAP3, ACBD5,
ACP2, ACP4, ACSF2, ACSF3, ACSS2, ACSS3, ACTR3C, ACVR2A, ADAD2, ADAM23, ADAM33, ADAMTS7P1, ADARB2, ADCK2, ADCY4, ADCY5, ADGRG1, ADISSP, ADNP, ADORA2A, AF186192.3, AFAP1L2, AGO2, AJ239328.1, AK5,
AKAP13, AKT2, AL020997.2, AL023803.3, AL035404.2, AL049597.2, AL049874.3, AL132855.1, AL139123.1, AL139420.2, AL158211.3, AL358473.1, AL359237.1, AL359710.1, AL359764.1, AL365356.3, AL389889.1, AL591643.1, AL645924.1, AL732314.6, ALDH18A1, ALDH4A1, ALG1, ALKBH4, ALOXE3,
AMFR, ANKIB1, ANKRD12, ANKRD13B, ANKRD13D, ANKRD28, ANKRD30A, ANKRD37, ANKRD60, ANKS1B, ANKS6, ANXA4, AOC1, AP000781.1, AP001063.1, AP001266.2, AP001476.1, AP005264.1, AP1M1, AP1M2, APIP, ARCN1, ARHGAP12, ARHGAP23, ARHGAP4,
ARHGAP40, ARHGAP45, ARHGEF1, ARHGEF17, ARHGEF37, ARID1B, ARK2C, ARL3, ARL6IP1, ARPC5, ARPIN, ARPIN-AP3S2, ARPP19, ARSA, ARSG, ASB1, ASB18, ASIC2, ATF7IP, ATG10, ATP13A1, ATP2B1-AS1, ATP5F1E, ATP5ME, ATP5MJ,
ATXN7L3, AUH, AUTS2, AVPR1A, B2M, BACE1, BANP, BAP1, BARD1, BARHL2, BBLNP1, BBOF1, BBX, BCAP29, BCAS3, BCAT1, BCKDHA, BCKDK, BCL2L13, BCR, BHLHE40, BHLHE41, BICC1, BNIP2, BOP1,
BRD3, BRD4, BRD9, BRF1, BRI3BP, BRME1, BTBD2, BTG4, BX072579.2, C10orf53, C10orf90, C11orf91, C11orf96, C12orf56, C19orf48P, C19orf67, C1orf94, C2, C3, C5orf24, C5orf47, C8orf34, C9orf163, CABYR, CACNA1H,
CACNA2D4, CACYBP, CADM2, CALCR, CAMK1, CAMSAP2, CAMTA2, CAPN10, CAPN10-DT, CAPN14, CAPN5, CAPS2, CARD14, CARHSP1, CARHSP1-DT, CARM1, CASP3, CASP8AP2, CAST, CATSPER2, CC2D1A, CCDC120, CCDC144A, CCDC144CP, CCDC148,
CCDC175, CCDC180, CCDC69, CCDC85C, CCDC88C, CCDC88C-DT, CCHCR1, CCNB2, CCNI, CCS, CD55, CD59, CDC25A, CDC25B, CDC42, CDC42BPA, CDCA7P2, CDH7, CDIP1, CDIPT, CDIPTOSP, CDK5RAP3, CDKN1C, CDONP1, CEBPZ,
CELF4, CENPB, CEP126, CEP95, CFAP251, CFLAR, CHCHD3, CHCHD4, CHFR, CHID1, CHMP1A, CHN2, CHODL, CHRDL2, CHST1, CIAO1, CIDEA, CIDEB, CIMIP2A, CISD2, CKAP4, CLDN10, CLDND1, CLDND1-AS1, CLHC1,
CLIC1, CLMP, CLPTM1L, CLUH, CLVS2, CLXN, CNNM2, CNOT12, CNTLN, COBL, COL18A1, COL19A1, COL6A1, COL6A2, COL8A2, COMMD10, COMMD5, COMMD7, COPE, COQ6, COX7A2L, CPNE7, CPSF3, CPXCR1, CR1,
CR382287.2, CRABP1, CRACDL, CRHR2, CRKL, CRMP1, CROT, CRX, CSDC2, CSE1L-DT, CSPG5, CST6, CT75, CTAGE7P, CTBP1, CTHRC1, CTIF, CTRC, CTSH, CTXND1, CUL4A, CXXC5, CYB5R1, CYBC1, CYFIP1,
CYP51A1, CYP51A1-AS1, DACT3-AS1, DALRD3, DCAF15, DDX11, DDX5, DDX54, DDX59, DEAF1, DENND2D, DEPDC1B, DGCR5-1, DGKG, DGKZ, DHCR24, DHFR, DHRS12, DHRS2, DHTKD1, DHX35, DIO3OS, DKK2, DLGAP1, DLL1,
DLX6, DMRT2, DNAH2, DNAJC21, DNASE1, DNHD1, DNMT1, DNMT3A, DOT1L-AS1, DPY19L2, DPY19L2P5, DPYSL2, DRAM1, DRD2, DSCAM, DSE, DTWD2, DUS2, DUSP15, DUSP16, DYDC1, DYDC2, DYNC1LI2, DYNC1LI2-DT, DYNLT5,
DYRK3, DYRK3-AS1, E2F4, E2F6, E4F1, ECHDC2, ECRG4, EDARADD, EDC4, EDN3, EEIG1, EFCAB11, EFCAB9, EFHB, EFHC2, EHBP1, EHD3, EIF2AK2, EIF2AK3-DT, EIF3F, EIF4H, ELAC2, ELAVL2, ELK1, ELK3,
ELOVL3, EML3, ENDOV, ENOX2, ENPP7P8, ENSG00000106540, ENSG00000111780, ENSG00000111850, ENSG00000130703, ENSG00000156273, ENSG00000166848, ENSG00000173366, ENSG00000174403, ENSG00000177855, ENSG00000182347, ENSG00000184844, ENSG00000186184, ENSG00000186448, ENSG00000197214, ENSG00000197912, ENSG00000198526, ENSG00000203397, ENSG00000205361, ENSG00000205971, ENSG00000213133,
ENSG00000213904, ENSG00000214077, ENSG00000214815, ENSG00000214832, ENSG00000215477, ENSG00000223646, ENSG00000223723, ENSG00000223878, ENSG00000224063, ENSG00000224110, ENSG00000224318, ENSG00000224361, ENSG00000224441, ENSG00000224476, ENSG00000224620, ENSG00000224677, ENSG00000224680, ENSG00000224723, ENSG00000224861, ENSG00000225117, ENSG00000225275, ENSG00000225371, ENSG00000225398, ENSG00000225806, ENSG00000225975,
ENSG00000226040, ENSG00000226253, ENSG00000226435, ENSG00000226553, ENSG00000227004, ENSG00000227018, ENSG00000228616, ENSG00000228966, ENSG00000229694, ENSG00000230098, ENSG00000230398, ENSG00000231184, ENSG00000231514, ENSG00000231536, ENSG00000231744, ENSG00000231920, ENSG00000232298, ENSG00000232725, ENSG00000232789, ENSG00000233028, ENSG00000233183, ENSG00000233203, ENSG00000233328, ENSG00000233872, ENSG00000233962,
ENSG00000234355, ENSG00000234709, ENSG00000234894, ENSG00000235084, ENSG00000235333, ENSG00000235910, ENSG00000236153, ENSG00000236380, ENSG00000236491, ENSG00000236617, ENSG00000236894, ENSG00000237517, ENSG00000237810, ENSG00000237920, ENSG00000239443, ENSG00000240002, ENSG00000240761, ENSG00000241318, ENSG00000241889, ENSG00000242440, ENSG00000243024, ENSG00000243347, ENSG00000244036, ENSG00000244573, ENSG00000244649,
ENSG00000244879, ENSG00000245526, ENSG00000245694, ENSG00000248050, ENSG00000248394, ENSG00000248564, ENSG00000248925, ENSG00000249129, ENSG00000249740, ENSG00000250432, ENSG00000250448, ENSG00000250517, ENSG00000250692, ENSG00000250770, ENSG00000250900, ENSG00000251396, ENSG00000251467, ENSG00000251508, ENSG00000251550, ENSG00000253133, ENSG00000253218, ENSG00000253288, ENSG00000253582, ENSG00000253954, ENSG00000254105,
ENSG00000254479, ENSG00000254496, ENSG00000254732, ENSG00000254791, ENSG00000255292, ENSG00000255293, ENSG00000256167, ENSG00000256825, ENSG00000256861, ENSG00000256937, ENSG00000257327, ENSG00000258125, ENSG00000258924, ENSG00000259053, ENSG00000260018, ENSG00000260174, ENSG00000260274, ENSG00000260281, ENSG00000260308, ENSG00000260347, ENSG00000260352, ENSG00000260382, ENSG00000260475, ENSG00000260565, ENSG00000260812,
ENSG00000260899, ENSG00000261071, ENSG00000261147, ENSG00000261233, ENSG00000261431, ENSG00000261485, ENSG00000261575, ENSG00000261580, ENSG00000262481, ENSG00000262903, ENSG00000263212, ENSG00000263551, ENSG00000263809, ENSG00000264300, ENSG00000264538, ENSG00000265015, ENSG00000265853, ENSG00000266473, ENSG00000266648, ENSG00000267142, ENSG00000267314, ENSG00000267334, ENSG00000267519, ENSG00000267648, ENSG00000268942,
ENSG00000269037, ENSG00000269095, ENSG00000269469, ENSG00000269471, ENSG00000270532, ENSG00000270591, ENSG00000270598, ENSG00000270929, ENSG00000271180, ENSG00000271200, ENSG00000271380, ENSG00000271495, ENSG00000271576, ENSG00000272154, ENSG00000272205, ENSG00000272410, ENSG00000272677, ENSG00000273129, ENSG00000273137, ENSG00000273341, ENSG00000274915, ENSG00000275613, ENSG00000277469, ENSG00000278020, ENSG00000279058,
ENSG00000279227, ENSG00000279296, ENSG00000279329, ENSG00000279444, ENSG00000279539, ENSG00000279691, ENSG00000279711, ENSG00000279839, ENSG00000280248, ENSG00000280260, ENSG00000280303, ENSG00000283065, ENTPD5, ENTREP2, EPPK1, ERCC2, ERG28, ERLIN2, ERMP1, ESR1, ETV4, EXOSC1, EXOSC4, F11-AS1, FADD,
FAIM2, FAM107B, FAM131B-AS2, FAM161B, FAM167A, FAM171B, FAM184A, FAM219B, FAM220A, FAM222B, FAM3A, FAM3C, FAM86B3P, FAM86HP, FANCD2OS, FAR1, FARP2, FBLN2, FBXL2, FBXO2, FBXO25, FBXO31, FBXO39, FBXO42, FBXO44,
FDFT1, FDXR, FERMT3, FEV, FEZF1-AS1, FGF13, FGF13-AS1, FHAD1, FIBP, FIRRM, FLVCR1, FLVCR1-DT, FOLH1, FOXK1, FOXP1, FOXP4, FOXRED2, FPGS, FSD1, FSTL1, FTH1P6, FXYD6, FYN, FYTTD1, GABPB1,
GABRD, GALNT17, GALNT2, GARNL3, GATA2, GCFC2, GCK, GCN1, GDAP1, GGA2, GGACT, GGT7, GHSR, GID4, GINS1, GJB3, GJB6, GJC1, GJD4-AS1, GLB1L2, GLOD4, GMCL2, GMPPA, GNA11, GNAS,
GOLGA3, GPAT4, GPR137C, GPR156, GPR157, GPR6, GPR83, GPRC5B, GPX1, GRB14, GRHL3, GRIK1, GRIK4, GRIK5, GRM4, GRM6, GRPEL2, GSAP, GSC2, GSDMB, GSK3A, GSR, GSTK1, GSTM2, GTF2H1,
GTF2IP12, GTF3A, GTF3C1, GTPBP3, GUSB, H1-10, H2BC2P, HARS1, HARS2, HCN1, HDAC5, HDGFL3, HEBP1, HES6, HGS, HHIP, HIF3A, HINT2, HIRA, HK2, HK2-DT, HLA-H, HM13, HMCN2, HMX2,
HNRNPAB, HNRNPD, HNRNPDL, HOMEZ, HOOK1, HORMAD1, HOTAIR, HOXB-AS1, HOXB2, HPCA, HPS1, HPS5, HSD11B1L, HSF1, HSPA12A-AS1, HSPA4, HSPG2, HTR7P1, HUNK, HYKK, HYMAI, ICAM3, IDH1, IFFO2, IFT140,
IFT38, IGLL1, IL12B, IL17RC, IL18R1, ILDR1, IMMT, IMP3, INKA2, INKA2-AS1, INPP5A, INPP5B, INSC, INTS10, INTS6, INTS6-AS1, IPO11, IPO13, IPPK, ISL1, ISL1-DT, ITGA2, ITGA9-AS1, ITGB1BP1, JAK3,
JOSD1, JPH1, KALRN, KARS1, KATNB1, KATNIP, KAZALD1, KAZALD1-DT, KBTBD2, KCNK18, KCNK2, KCNK3, KCNQ2, KCTD17, KDELR2, KDM5C, KEAP1, KF456478.1, KGD4, KIAA0232, KIAA1191P2, KIAA1210, KIAA1217, KIF12, KIF18B,
KIF21B, KIF2A, KIFBP, KIZ, KLHDC8A, KLHDC9, KLHL24, KLK10, KLK11, KLK15, KLRD1, KNDC1, KNTC1, KRABD2, KRABD3, KRIT1, KRT73-AS1, KRT8P12, KRTAP10-1, KRTAP12-5P, KRTAP9-10P, KTN1-AS1, L1CAM, LACTB2-AS1, LARP6,
LATS1, LBX1, LBX1-AS1, LCAT, LCMT1-AS1, LDLRAD4, LEP, LGI3, LGI4, LIMK1, LIMS2, LINC00200, LINC00351, LINC00454, LINC00472, LINC00473, LINC00554, LINC00605, LINC00626, LINC00639, LINC00665, LINC00863, LINC00904, LINC00910, LINC01016,
LINC01159, LINC01254, LINC01336, LINC01460, LINC01550, LINC01551, LINC01606, LINC01815, LINC01818, LINC01946, LINC01970, LINC02381, LINC02506, LINC02774, LINC02965, LINC02980, LINC03126, LINC03143, LIPE, LITATS1, LMF2, LMNA, LMO4, LNX2, LOC100419928,
LOC100420658, LOC100996660, LOC101927687, LOC101929073, LOC101929609, LOC105371762, LOC105372143, LOC105372253, LOC105372441, LOC105376034, LOC105377730, LOC105378933, LOC115308161, LOC124900217, LOC124901409, LOC124903931, LOC124904544, LOC124906712, LOC286083, LOC390251, LPCAT1, LRCOL1, LRFN3, LRIG1, LRP2BP,
LRRC27, LRRC37B, LRRC38, LRRC61, LRRC8E, LSM11, LSP1, LTAP1, LTB4R, LTBP3, LTBP4, LYSMD2, MACF1, MAFG-AS1, MAIP1, MAK16, MAL, MAMSTR, MAN2C1, MANEA-DT, MANF, MAOB, MAP1LC3A, MAP1LC3B, MAP1S,
MAP3K10, MAP3K12, MAP3K15, MAP3K9, MAP4, MAP4K3, MAP4K3-DT, MAP4K4, MAPK3, MAPK6, MAPK6-DT, MAPRE2, MARCHF11, MAX, MBNL3, MBOAT7, MCAM, MCF2L, MCM4, MCM5, MCTP1, MCTP2, MDGA1, ME3, MED13L,
MED15, MED26, MED29, MEDAG, MEIS1, MELTF, METAP1D, METRNL, METTL24, MFAP2, MFN1, MFSD1, MGMT, MIB2, MICAL2, MIMT1, MINDY2, MIR100HG, MIR1180, MIR124-2HG, MIR27A, MIR3150BHG, MIR337, MIR34AHG, MIR34B,
MIR34C, MIR3663, MIR378D2HG, MIR4655, MIR665, MIR6802, MIR6829, MIR9-3HG, MIR941-1, MIR941-2, MIR941-3, MIR941-4, MIR941-5, MISP, MKLN1, MLX, MMP17, MPND, MPPED2, MPRIP, MRM3, MRPL58, MRPS23, MRPS5, MSH3,
MSH5, MSH5-SAPCD1, MSI2, MST1, MTA1, MTG1, MTHFS, MTMR10, MTUS1, MUC6, MX2, MXD1, MXI1, MXRA5, MYL5, MYLK3, MYO18A, MYO3A, MYOZ3, MYRF, N4BP2, NAA30, NAA35, NAA60, NAGPA,
NAGPA-AS1, NANOS3, NARF, NARF-AS2, NAXE, NCAPH, NCBP1, NCOA7, NCOR1, NCOR2, NCR3LG1, NDE1, NDRG1, NDUFA11, NDUFAF3, NDUFAF7, NDUFS2, NDUFV1, NDUFV2-AS1, NEBL, NEDD4L, NETO1, NETO2, NEU1, NEUROG2,
NEXN, NFASC, NFATC1, NFATC4, NFIB, NFKBIB, NFKBID, NHSL1, NIT2, NKX2-6, NLGN2, NLRP2, NLRX1, NOL7, NOS3, NOVA2, NPAS3, NPC1, NPHP4, NPHS2, NPTX1, NPW, NPY, NR1H3, NR2C2,
NR2E1, NR4A2, NR5A2, NRBP1, NRK, NRL, NRROS, NRXN2, NSMF, NTHL1, NUP214, NUP37, NUP42, NUP54, NUTM2A-AS1, NXNL2, NXPH1, NXPH2, NXT2, OBSCN, OCEL1, OGFOD3, OPRK1, OR7E14P, OSBPL3,
OTUD7A, OVOL1, P2RY8, P4HA3, PACSIN1, PAF1, PALM3, PAN3, PAPSS1, PARP6, PARP8, PARPBP, PARVA, PASK, PATL2, PAWRP1, PAX2, PAXIP1, PCBP3, PCDH1, PCDHB1-AS1, PCDHB2, PCED1CP, PCID2, PCNA,
PCNX2, PCSK1, PCSK7, PCYT2, PDCD2P1, PDCD6, PDE7B-AS1, PDHX, PDK3, PDP1, PDXDC1, PDZD7, PEAR1, PEG10, PFKP, PGK1, PGM5, PHF11, PHF20L1, PHF23, PHF8, PHKG2, PHLDB2, PHYKPL, PIDD1,
PIGP, PIGX, PIH1D1, PIK3IP1, PIK3R1, PIKFYVE, PILRB, PJVK, PKD1, PKHD1L1, PKM, PKP4, PLAAT1, PLAAT5, PLAC9P1, PLAG1, PLAGL1, PLD3, PLEKHF2, PLEKHG2, PLEKHG5, PLOD3, PLSCR2, PLSCR4, PLXDC2,
PLXNA3, PLXND1, PMEPA1, PMP22, PMS2CL, PNKP, POLDIP2, POLR1A, POLR2E, POU2F2, PP12613, PPA1, PPAN, PPATP1, PPM1G, PPM1H, PPP1R13L, PPP1R14C, PPP1R7, PPP2R3B, PPP2R5A, PPP2R5B, PPP2R5C, PPP3CB-AS1, PPP6R1,
PRCP, PRDM14, PRDM16, PRDM16-DT, PRDM6, PRDM6-AS1, PRELID2, PRELID3A, PREX1, PRIMPOL, PRKAG2, PRKCA, PRKCSH, PRKD1, PRKD3, PRKD3-DT, PRKRA, PROK2, PROS1, PROX1-AS1, PRPF40B, PRR14L, PRR5L, PRSS3, PSD3,
PSMA1, PSMD1, PSMD2, PTCD3, PTCH2, PTGER4, PTGIS, PTGS2, PTPRD, PTPRD-AS1, PTPRF, PTPRS, PTTG1IP, PUM1, PVR, PXDNL, PYGO2, R3HCC1, RAB21, RAB2A, RAB33B, RAB37, RAB5A, RABGGTA, RAD23A,
RAD51, RAD51-AS1, RALBP1, RANBP17, RAP2B, RAPGEF1, RAPGEF4, RAPGEF4-AS1, RARRES2P6, RASGEF1B, RASGRF2, RASGRP1, RASSF5, RAX, RB1-DT, RBFOX1, RBFOX2, RBM33, RBPJ, RCAN2, RCAN2-DT, RDH10, RGL1, RGPD4-DT, RGS12,
RHBDD1, RHBG, RHCG, RHOBTB1, RHPN1, RHPN1-AS1, RIMS3, RINT1, RIPPLY2, RIPPLY3, RITA1, RNA5SP206, RNA5SP359, RNA5SP528, RNASEH1-DT, RNF150, RNF166, RNF213, RNF213-AS1, RNF217, RNF4, RNH1, RNPEP, RNU5F-2P, RNU6-1055P,
RNU6-1178P, RNU6-781P, RNU6-92P, RNU7-182P, RO60, ROM1, RORC, RPGRIP1, RPL10, RPL12P26, RPL26, RPL27AP2, RPL36AL, RPL6, RPL7AP77, RPLP2, RPRD2, RPS16, RPSAP17, RRAGD, RSPH1, RSPH1-DT, RTN4R, RTN4RL1-AS1, RUBCN,
RUBCNL, RUFY1, RUFY4, RYR1, S1PR4, SACK1B, SAFB, SAFB2, SBDS, SBDSP1, SCAP, SCN11A, SCNN1B, SCRN2, SCUBE1, SDHAP2, SEC16A, SEC31A, SEC61A2, SELENOH, SEMA6C, SERP2, SERTM1, SFRP2, SFRP5,
SFTPC, SFTPD, SFXN5, SGCA, SGK2, SGSH, SH2D3C, SHKBP1, SIDT2, SIPA1L3, SIRT2, SIRT7, SKAP2, SKIDA1, SKP1, SKP2, SLC13A3, SLC15A1, SLC15A4, SLC16A5, SLC1A6, SLC25A12, SLC25A13, SLC25A28, SLC25A5,
SLC25A5-AS1, SLC26A6, SLC27A6, SLC2A11, SLC30A2, SLC30A8, SLC32A1, SLC38A8, SLC39A13, SLC3A2, SLC44A2, SLC45A4, SLC4A10, SLC4A8, SLC51A, SLC60A2, SLC60A2-DT, SLC67A1, SLC68A1, SLC6A4, SLC9A5, SLCO2B1, SMAD6, SMAD7, SMARCD1,
SMC3, SMCR5, SMG1, SMG1P3, SMIM29, SMIM43, SMNDC1, SMTN, SMYD2, SMYD3, SNAI3-AS1, SNHG11, SNHG31, SNHG32, SNORA75, SNORD48, SNRNP200, SNTG1, SNX10-AS1, SNX25, SNX31, SNX33, SNX8, SOAT1, SOAT2,
SOCS5P2, SOST, SOWAHD, SPATA13, SPATA2, SPATA2L, SPATS2, SPEG, SPMIP5, SPMIP6, SPRY1, SPRYD3, SPTAN1, SPX, SRC, SRCIN1, SRGAP3, SRI, SRP68, SRPRB, SRRM2, SRRM2-AS1, SRRM3, ST6GAL1, ST6GAL2,
ST8SIA5, ST8SIA5-DT, STAP2, STARD3, STARD9, STAT2, STIL, STK10, STK17B, STK32C, STOML1, STRADA, STRIP2, SULF2, SULT4A1, SUMF2, SUPT5H, SWT1, SYBU, SYN1, SYS1-DBNDD2, SYT5, SYT6, SYT9, SZRD1,
TAF4, TARBP2, TARID, TASOR2, TATDN2, TBC1D14, TBC1D31, TBCB, TBR1, TBX20, TBXA2R, TBXT, TCF12, TCF19, TCF4, TCHP, TCIRG1, TCOF1, TDP1, TDRD9, TEAD2, TECPR2, TEKT1, TELO2, TEN1,
TENT4A, TEP1, TEPSIN, TEX12, TEX14BP, TEX2, TEX30, TFAP2C, TGFBRAP1, THAP3, THAP7, THAP7-AS1, THBS2, THTPA, TIAM2, TIMP1, TINAGL1, TLE2, TLE3, TLK2, TLK2P1, TM2D2, TMBIM1, TMC7, TMCO6,
TMEM109-DT, TMEM132A, TMEM164, TMEM201, TMEM214, TMEM231, TMEM248, TMEM25, TMEM255B, TMEM256, TMEM265, TMEM41B, TMEM43, TMEM62, TMEM64, TMEM97, TMPRSS6, TMPRSS9, TNFRSF11A, TNFSF11, TNIP1, TNPO2, TNRC18, TOP1MT, TOX3,
TP53TG1, TP53TG5, TPM1, TPMT, TPRX1, TRAF3, TRAM1, TRAPPC10, TRAPPC12, TRAPPC14, TRAPPC5, TRDMT1, TREH, TREX2, TRIM29, TRIM36, TRIM4, TRIP13, TRMT1L, TRPC3, TRPC4, TRPC6, TRPM2, TSC2, TSTD2,
TTC3, TTC34, TTC36-AS1, TTC7B, TTI2, TTLL13, TTLL9, TUBB2B, TXNDC11, TXNDC16, TXNDC5, TYMSP2, TYW5, UBALD2, UBAP1L, UBAP2L, UBE2D3, UBE2E3, UBE2H, UBE2R2, UBE3A, UBN2, UCHL5, UFD1-AS1, UGT8,
ULK1, UNC45A, UNC5B-AS1, UNKL-AS1, UPF1, UQCC6, URI1, USP29, USP36, USP39, USP49, UVSSA, VASH2, VASP, VAT1L, VDAC1, VDAC3, VHL, VIPR1, VMA12, VMAC, VPS13A-AS1, VPS26C, VPS33A, VPS54,
VSNL1, WDFY4, WDR43, WDR59, WDR72, WDR87, WDR88, WIPI2, WNT10B, WNT16, WWP2, XKR7, XPA, XPNPEP1, XTBD1, Y_RNA, Z99572.1, ZBED6, ZBTB16, ZBTB20, ZBTB32, ZBTB44, ZBTB44-DT, ZBTB45, ZC3H12C,
ZDHHC11, ZDHHC11B, ZDHHC16, ZDHHC17, ZDHHC4, ZER1, ZFHX2, ZFHX4, ZHX1, ZNF10, ZNF114, ZNF213, ZNF248, ZNF252P, ZNF252P-AS1, ZNF273, ZNF280D, ZNF281, ZNF282, ZNF302, ZNF384, ZNF385C, ZNF418, ZNF420, ZNF433-AS1,
ZNF507, ZNF567, ZNF574, ZNF583, ZNF592, ZNF660, ZNF677, ZNF692, ZNF692-DT, ZNF702P, ZNF710, ZNF771, ZNF774, ZNF800, ZNF821, ZNF83, ZNF839, ZNF891, ZPLD2P, ZSCAN25, ZSWIM9, ZYX
